aromatic amino acid biosynthetic process
Candida albicans SC5314, Gene Ontology annotations

The chemical reactions and pathways resulting in the formation of an amino acid whose structure includes an aromatic ring.

Identifier: GO:0009073
Synonyms: aromatic amino acid family anabolism; aromatic amino acid family biosynthesis; aromatic amino acid family formation; aromatic amino acid family synthesis
Parent terms: is a aromatic amino acid metabolic process; is a carboxylic acid biosynthetic process
Child terms with annotated genes: L-histidine biosynthetic process (6); L-tryptophan biosynthetic process (6); L-tyrosine biosynthetic process (3); 4-aminobenzoate biosynthetic process (1); L-phenylalanine biosynthetic process (1)
Aspect: biological process
Evidence codes: IBA biological aspect of ancestor; IEA electronic annotation; IGI genetic interaction; IMP mutant phenotype

Genes annotated directly (7):
- ARO1 (Aro1p): acts upstream of or within, IMP PMID:29807722; IEA
- ARO2 (bifunctional chorismate synthase/riboflavin reductase): involved in, IBA
- ARO3 (3-deoxy-7-phosphoheptulonate synthase): acts upstream of or within, IGI with SGD:S000002442, SGD:S000000453 PMID:7901125; IGI with CGD:CAL0004867 PMID:11988503; IEA | involved in, IBA
- ARO4 (3-deoxy-7-phosphoheptulonate synthase): acts upstream of or within, IGI with CGD:CAL0005414, SGD:S000002442, SGD:S000000453 PMID:11988503; IEA | involved in, IBA
- ARO7 (chorismate mutase): acts upstream of or within, IEA | involved in, IBA
- ARO8 (bifunctional 2-aminoadipate transaminase/aromatic-amino-acid:2-oxoglutarate transaminase): acts upstream of or within, IMP PMID:29199101
- ARO9 (aromatic-amino-acid:2-oxoglutarate transaminase): acts upstream of or within, IMP PMID:29199101

Further genes annotated to more specific terms (14):
HIS4 TRP1 ABZ1 TRP5 HIS3 TRP3 CAALFM_C405640CA CAALFM_C703650WA HIS1 TRP2 PHA2 PRS1 TRP4 TYR1
